# absent P wave

Organism: Mus musculus
Source: Mouse Genome Informatics, Mammalian Phenotype annotations of single-gene genotypes

absence of the P wave which represents atrial depolarization and corresponds to electrical impulses rather than mechanical atria contractions

Genes whose perturbation gives this phenotype (4):
- Gt(ROSA)26Sor (gene trap ROSA 26, Philippe Soriano): Gt(ROSA)26Sor<tm1(H1/tetO-RNAi:Fxn)Dhg>/Gt(ROSA)26Sor<+> PMID:29257745
- Mir208a (microRNA 208a): Mir208a<tm1.1Dzw>/Mir208a<tm1.1Dzw> PMID:19726871
- Nup155 (nucleoporin 155): Nup155<Gt(RRD107)Byg>/Nup155<+> PMID:19070573
- Tbx3 (T-box 3): Tbx3<tm2.1Moon>/Tbx3<tm2.1Moon> PMID:22203979

Identifier: MP:0010510
Parent terms: is a abnormal P wave
